Organism: Homo sapiens
Source: miEAA, GO Annotations indirect mature

microRNAs (287):
hsa-let-7a-3p, hsa-let-7b-3p, hsa-let-7b-5p, hsa-let-7f-1-3p, hsa-let-7f-2-3p, hsa-miR-103a-3p, hsa-miR-105-5p, hsa-miR-106a-3p, hsa-miR-106a-5p, hsa-miR-106b-3p, hsa-miR-106b-5p, hsa-miR-107, hsa-miR-10a-5p, hsa-miR-10b-5p, hsa-miR-1181, hsa-miR-1185-1-3p, hsa-miR-1185-2-3p, hsa-miR-1185-5p, hsa-miR-122-5p, hsa-miR-122b-5p, hsa-miR-1250-3p, hsa-miR-125b-5p, hsa-miR-126-3p, hsa-miR-1260b, hsa-miR-1265,
hsa-miR-1266-5p, hsa-miR-1267, hsa-miR-128-3p, hsa-miR-1287-5p, hsa-miR-1288-5p, hsa-miR-129-5p, hsa-miR-1303, hsa-miR-130a-3p, hsa-miR-130a-5p, hsa-miR-130b-3p, hsa-miR-1343-5p, hsa-miR-135a-5p, hsa-miR-135b-5p, hsa-miR-140-5p, hsa-miR-141-3p, hsa-miR-142-3p, hsa-miR-142-5p, hsa-miR-144-3p, hsa-miR-145-5p, hsa-miR-146a-5p, hsa-miR-148a-3p, hsa-miR-148a-5p, hsa-miR-148b-3p, hsa-miR-149-3p, hsa-miR-152-3p,
hsa-miR-153-3p, hsa-miR-155-3p, hsa-miR-155-5p, hsa-miR-16-5p, hsa-miR-17-3p, hsa-miR-17-5p, hsa-miR-181a-5p, hsa-miR-181b-5p, hsa-miR-181c-5p, hsa-miR-182-5p, hsa-miR-1827, hsa-miR-186-3p, hsa-miR-186-5p, hsa-miR-187-5p, hsa-miR-18a-5p, hsa-miR-1909-5p, hsa-miR-190a-5p, hsa-miR-190b-5p, hsa-miR-1910-3p, hsa-miR-192-5p, hsa-miR-193a-3p, hsa-miR-193b-3p, hsa-miR-194-5p, hsa-miR-196a-5p, hsa-miR-196b-5p,
hsa-miR-19a-3p, hsa-miR-19b-3p, hsa-miR-200a-3p, hsa-miR-200a-5p, hsa-miR-200b-3p, hsa-miR-200c-3p, hsa-miR-200c-5p, hsa-miR-203a-5p, hsa-miR-205-5p, hsa-miR-20a-3p, hsa-miR-20a-5p, hsa-miR-20b-5p, hsa-miR-21-3p, hsa-miR-21-5p, hsa-miR-210-3p, hsa-miR-214-3p, hsa-miR-215-5p, hsa-miR-216a-5p, hsa-miR-216b-3p, hsa-miR-217-5p, hsa-miR-218-5p, hsa-miR-219b-5p, hsa-miR-22-3p, hsa-miR-221-3p, hsa-miR-221-5p,
hsa-miR-222-3p, hsa-miR-2355-5p, hsa-miR-23a-3p, hsa-miR-23b-3p, hsa-miR-24-3p, hsa-miR-25-3p, hsa-miR-26a-1-3p, hsa-miR-26a-2-3p, hsa-miR-26a-5p, hsa-miR-26b-5p, hsa-miR-27a-3p, hsa-miR-296-5p, hsa-miR-29a-3p, hsa-miR-29a-5p, hsa-miR-29b-3p, hsa-miR-29c-3p, hsa-miR-301a-3p, hsa-miR-301a-5p, hsa-miR-301b-3p, hsa-miR-302a-3p, hsa-miR-302c-3p, hsa-miR-302f, hsa-miR-30a-3p, hsa-miR-30d-3p, hsa-miR-30e-3p,
hsa-miR-3140-3p, hsa-miR-3144-3p, hsa-miR-3147, hsa-miR-3148, hsa-miR-3150a-3p, hsa-miR-3175, hsa-miR-32-5p, hsa-miR-3201, hsa-miR-320a-3p, hsa-miR-323a-3p, hsa-miR-329-5p, hsa-miR-331-3p, hsa-miR-335-3p, hsa-miR-335-5p, hsa-miR-33b-3p, hsa-miR-340-5p, hsa-miR-34a-3p, hsa-miR-34a-5p, hsa-miR-34b-3p, hsa-miR-34c-5p, hsa-miR-3605-5p, hsa-miR-3616-3p, hsa-miR-3652, hsa-miR-3658, hsa-miR-367-5p,
hsa-miR-3671, hsa-miR-3679-5p, hsa-miR-370-5p, hsa-miR-371a-5p, hsa-miR-375-3p, hsa-miR-376a-5p, hsa-miR-377-3p, hsa-miR-378b, hsa-miR-382-5p, hsa-miR-3912-5p, hsa-miR-3934-3p, hsa-miR-425-5p, hsa-miR-4255, hsa-miR-4272, hsa-miR-4276, hsa-miR-4282, hsa-miR-4287, hsa-miR-429, hsa-miR-4328, hsa-miR-4430, hsa-miR-4436b-3p, hsa-miR-4463, hsa-miR-4464, hsa-miR-448, hsa-miR-449a,
hsa-miR-449b-5p, hsa-miR-4505, hsa-miR-450b-5p, hsa-miR-4518, hsa-miR-452-5p, hsa-miR-455-5p, hsa-miR-4632-5p, hsa-miR-4652-3p, hsa-miR-4653-3p, hsa-miR-4667-5p, hsa-miR-4672, hsa-miR-4676-3p, hsa-miR-4685-3p, hsa-miR-4700-3p, hsa-miR-4700-5p, hsa-miR-4707-5p, hsa-miR-4728-5p, hsa-miR-4729, hsa-miR-4742-5p, hsa-miR-4743-3p, hsa-miR-4748, hsa-miR-4772-5p, hsa-miR-4789-5p, hsa-miR-4791, hsa-miR-486-5p,
hsa-miR-492, hsa-miR-494-3p, hsa-miR-494-5p, hsa-miR-5088-3p, hsa-miR-515-3p, hsa-miR-518c-3p, hsa-miR-5191, hsa-miR-519a-3p, hsa-miR-519c-3p, hsa-miR-519d-3p, hsa-miR-519e-3p, hsa-miR-520d-5p, hsa-miR-520f-3p, hsa-miR-522-3p, hsa-miR-524-5p, hsa-miR-543, hsa-miR-548ac, hsa-miR-548ae-3p, hsa-miR-548ag, hsa-miR-548ah-3p, hsa-miR-548ai, hsa-miR-548aj-3p, hsa-miR-548am-3p, hsa-miR-548aq-3p, hsa-miR-548as-3p,
hsa-miR-548av-3p, hsa-miR-548ba, hsa-miR-548bb-3p, hsa-miR-548d-3p, hsa-miR-548h-3p, hsa-miR-548j-3p, hsa-miR-548m, hsa-miR-548v, hsa-miR-548x-3p, hsa-miR-548z, hsa-miR-5581-3p, hsa-miR-561-3p, hsa-miR-5694, hsa-miR-5696, hsa-miR-570-5p, hsa-miR-5701, hsa-miR-5787, hsa-miR-590-3p, hsa-miR-603, hsa-miR-607, hsa-miR-6074, hsa-miR-625-5p, hsa-miR-638, hsa-miR-651-3p, hsa-miR-6511a-5p,
hsa-miR-6512-5p, hsa-miR-652-5p, hsa-miR-663a, hsa-miR-6734-3p, hsa-miR-6735-5p, hsa-miR-6763-5p, hsa-miR-6768-5p, hsa-miR-6785-5p, hsa-miR-6793-3p, hsa-miR-6798-5p, hsa-miR-6825-5p, hsa-miR-6826-5p, hsa-miR-6842-3p, hsa-miR-6866-5p, hsa-miR-6879-5p, hsa-miR-6883-5p, hsa-miR-7151-5p, hsa-miR-718, hsa-miR-744-3p, hsa-miR-769-3p, hsa-miR-7843-5p, hsa-miR-7852-3p, hsa-miR-7853-5p, hsa-miR-7856-5p, hsa-miR-8060,
hsa-miR-8089, hsa-miR-8485, hsa-miR-877-5p, hsa-miR-889-5p, hsa-miR-892c-3p, hsa-miR-92a-1-5p, hsa-miR-92a-3p, hsa-miR-92b-3p, hsa-miR-93-5p, hsa-miR-939-5p, hsa-miR-98-3p, hsa-miR-98-5p

microRNA set: negative regulation of cell cycle G1/S phase transition (GO:1902807)
